Transcription factor: NR0B1 (nuclear receptor subfamily 0 group B member 1)
Species: Homo sapiens
Database: ChEA3 tissue library, fibroblast
Content: genes co-expressed with the factor in samples of this tissue

Co-expressed genes (300):
GMFB, ADIRF, USP8, POLR2L, RPL36AL, CSTB, UQCR10, COX7B, HS3ST1, PNRC2P1, OSBPL6, GADD45GIP1, AP000568.2, TMA7, POMP, TXN, SNX22, FTH1, SNRPB2, RP11-130L8.3, SDHAF2, MRPL57, NABP1, COX5B, NDUFB6,
PAQR5, COXFA4, POLR2J, SOD1, SNRPD3, MRPS21, UQCRFS1, PFDN4, MRPL17, SUMO2, KGD4, MRPL14, RHEB, HYPK, CETN2, LSM3, RPEL1, SERF2, CISD2, RGS16, CPB1, SEM1, IER3IP1, UPF3AP2, NUPR1,
NACA4P, SNRPF, UQCC3, NCALD, BUB3, MRPS14, TUSC2, RP11-179A10.2, DNAJC19, UBE2L3, NOL7, C5orf63, POLE4, YIPF4, DUT, PSMB2, MESP1, C1D, FKBP3, SERF1A, RP3-445O10.1, FAM162A, RCN2, RPP25, MAMDC4,
RSPH9, BLOC1S1, MRPL19, TRARG1, MCMDC2, COX17, ARL3, PPP2R5D, RP11-324H7.1, RBM8A, EIF5AL1, SRA1, SLC60A2P1, NENF, AC027612.6, VCF2, TP53RK, CASKIN1, COX20, DDA1, ELOC, CFL1, MGMT, PSMD8, RBX1,
BRK1, ACOT13, AIMP1, PRICKLE4, TRAPPC3, EMC3, ARL4D, UQCRB, RPA3, SELENOK, FDX1, PIN4, DERL2, REEP5, KLKP1, STMP1, RP11-734E19.1, LCMT2, DNAJC15, C1QTNF2, ERG28, PTPMT1, JSRP1, KCP, DNAJC30,
GTF2H5, NMT1, SLA2, VAPA, RP11-484L7.1, TMEM223, TUSC1, MEA1, CCN6, C14orf119, RP11-290O12.1, SNRPD1, ADI1, TMBIM6, SON, C14orf39, MRPL50, RNF24, MPLKIP, CISD1, RAMAC, ATP5MC3, PHB1, NDUFA6, P2RY11,
PTPRN2, SAP18, LMTK1, DDTL, GNG11, RAB4A, FOXD2, SMIM10L1, TAF12, MDH2, SVIP, EIF2B2, CFAP90, NTNG1, TOMM22, RAB9A, AGBL5, SENP5, METTL9, DNALI1, RHCE, PSMC2, CHCHD1, MRPL13, ATP5F1E,
GGACT, RABIF, XXBAC-BPG248L24.12, ARHGEF10, CWC15, TRPM5, NDN, TIMM9, ERVK3-1, C17orf67, UQCC5, MESD, CLVS1, CD300LB, NUDCD2, MED28, COX6C, SNX8, HEBP2, DIMT1, DPH3, C1orf52, COMMD6, RP11-96L14.7, GEMIN7,
RP11-468E2.2, PGP, UFM1, COA8, ATP6V1C2, NDFIP1, GTF2E2, HDDC3, UQCR11, RNF114, MIF4GD, ZFAND6P1, CDK4, POLR2K, TMEM242, CNNM2, VMA12, UBE2N, PIP4P2, ARL2-SNX15, ARL5A, RPS27L, ABT1, NTMT1, MMACHC,
SERP1, DGKG, C15orf61, DHRSX, SUMO1, CAMLG, FSCN3, HES1, TRMT10C, SERTAD1, HPCA, SELENOT, NSFL1C, RPL10AP6, SMIM7, RAB7A, DMAC1, XTBD1, CABP7, NTPCR, MSRB2, FDX2, GATC, PPIC, SELENOH,
RNF168, PSMG4, SLC25A53, TIMM44, NDUFS6, IFT57, NSL1, PTRH1, CRIPT, TIMM8A, CACYBP, C22orf39, MOB4, SPTSSA, CHMP2B, ZCCHC9, RP11-345J4.5, RSU1, PTCD1, C12orf75, TRNP1, TIMM13, MNAT1, GCSH, BID,
MKKS, BLOC1S4, FAHD2A, FUNDC1, LLPH, RWDD1, HMSD, LYRM4, ARG2, ARLN, H3-3A, ATP5MG, ORAI1, MRPS25, FH, ARL6IP5, CAV2, RP11-844P9.2, BAP1, RPL12P13, LIAT1, GJA9, CLEC2D, SMDT1, MRPL35
